Phenotype: biofilm formation: normal
Species: Nakaseomyces glabratus CBS 138
Database: Candida Genome Database phenotype annotations
Description: The ability to form a layer on solid surfaces with or without other microorganisms.

Genes whose perturbation gives this phenotype (3):
- CKB1 (casein kinase 2 regulatory subunit CKB1): null, haploid, classical genetics PMID:37891489
- CKB2 (casein kinase 2 regulatory subunit CKB2): null, haploid, classical genetics PMID:37891489
- NOX1: null, haploid, classical genetics PMID:38248926
